Phenotype: abnormal erythrocyte ion content
Species: Mus musculus
Database: Mouse Genome Informatics, Mammalian Phenotype annotations of single-gene genotypes
Description: abnormal quantity in red blood cells of atoms carrying an electric charge
Identifier: MP:0012372
Parent terms: is a abnormal erythrocyte morphology

Genes whose perturbation gives this phenotype (1):
- Xk (X-linked Kx blood group antigen, Kell and VPS13A binding protein): Xk<tm1Ariv>/Y PMID:23122227
